Organism: Homo sapiens
Source: DisGeNET, all sources
Class: Disease or Syndrome

Score below 0.1, mostly text-mined (11):
CAPN5 CLC HARS1 LRP2 MYO7A OPA1 P4HB CLRN1 POLG2 WHRN ABHD12

Disease: Deaf-Blind Disorders
UMLS: C1955603
